Organism: Homo sapiens
Source: Human Protein Atlas

Genes (396):
- AATF: (potential, p 5.40e-4)
- ACTC1: (potential, p 2.28e-5)
- ACTL8: (potential, p 1.00e-4)
- ADAMTS1: (potential, p 1.02e-4)
- ADAP1: (potential, p 4.90e-4)
- ADAT1: (potential, p 2.73e-5)
- ADGRE1: (potential, p 5.88e-5)
- ADK (adenosine kinase): (potential, p 9.09e-5)
- ADPRHL1: (potential, p 7.75e-4)
- AFG2B: (potential, p 8.74e-4)
- AIG1: (potential, p 1.89e-7)
- AIMP2: (potential, p 2.27e-4)
- AK4: (potential, p 9.28e-4)
- ALDOC: (potential, p 8.42e-4)
- ALG13 (ALG13 UDP-N-acetylglucosaminyltransferase subunit): (potential, p 4.93e-4)
- ALG2: (potential, p 2.71e-4)
- ALG5: (potential, p 3.49e-5)
- AMZ2: (potential, p 8.09e-4)
- ANKRD1: (potential, p 2.18e-4)
- ANO1: (potential, p 6.93e-5)
- ANXA5: (potential, p 6.74e-4)
- ANXA8: (potential, p 5.65e-5)
- ANXA8L1: (potential, p 5.58e-4)
- AREG: (potential, p 6.34e-5)
- ARSJ: (potential, p 4.63e-4)
- ASB5: (potential, p 1.16e-4)
- ASIC1: (potential, p 7.90e-4)
- ASNS: (potential, p 9.03e-5)
- ATG5: (potential, p 4.26e-4)
- ATP5ME: (potential, p 6.96e-5)
- ATP5MF: (potential, p 9.13e-7)
- ATP5PD: (potential, p 1.04e-4)
- ATP5PF: (potential, p 3.13e-4)
- ATP6V0E1: (potential, p 2.34e-6)
- ATP6V1C1: (potential, p 8.98e-4)
- AUP1 (AUP1 lipid droplet regulating VLDL assembly factor): (potential, p 6.37e-6)
- BARX1: (potential, p 2.09e-4)
- BCAP29: (potential, p 5.96e-7)
- BCAP31: (potential, p 8.10e-5)
- BCAR3: (potential, p 9.42e-4)
- BCAT1 (branched chain amino acid transaminase 1): (potential, p 5.00e-4)
- BCCIP: (potential, p 8.06e-4)
- BCHE: (potential, p 3.23e-5)
- BEND7: (potential, p 2.18e-4)
- BNIP3: (potential, p 5.47e-4)
- BRI3: (potential, p 1.73e-4)
- BZW2: (potential, p 6.90e-4)
- C3orf52: (potential, p 4.87e-5)
- CAMK2N1: (potential, p 5.68e-7)
- CARS2: (potential, p 1.01e-4)
- CASQ2: (potential, p 4.68e-4)
- CAV2: (potential, p 9.06e-5)
- CCBE1: (potential, p 2.27e-4)
- CCDC32 (coiled-coil domain containing 32): (potential, p 1.80e-4)
- CCDC71L: (potential, p 5.83e-4)
- CCDC86: (potential, p 9.36e-6)
- CCNA1: (potential, p 2.07e-4)
- CCND1: (potential, p 5.23e-4)
- CCT8: (potential, p 1.33e-4)
- CD59: (potential, p 9.32e-4)
- CFAP263: (potential, p 3.05e-4)
- CFDP1: (potential, p 6.60e-5)
- CHCHD2 (coiled-coil-helix-coiled-coil-helix domain containing 2): (potential, p 2.04e-4)
- CHGB: (potential, p 1.92e-4)
- CHPF: (potential, p 4.48e-4)
- CHURC1: (potential, p 4.51e-4)
- CIAPIN1: (potential, p 4.22e-5)
- CINP: (potential, p 2.51e-4)
- CLK3: (potential, p 3.43e-5)
- CLMB: (potential, p 3.55e-4)
- CMC2: (potential, p 9.18e-4)
- CNIH4: (potential, p 2.21e-4)
- COA6: (potential, p 6.01e-4)
- COG1: (potential, p 9.71e-5)
- COX16: (potential, p 2.53e-4)
- COX20: (potential, p 4.07e-4)
- COX7A2L: (potential, p 4.87e-4)
- CRLS1: (potential, p 7.68e-4)
- CSNK2A2: (potential, p 3.91e-5)
- CSRP1: (potential, p 7.89e-4)
- CTSL: (potential, p 4.20e-4)
- CTTN: (potential, p 9.69e-5)
- CXCL1: (potential, p 3.81e-4)
- CYB5B: (potential, p 2.61e-4)
- CYB5R3: (potential, p 8.51e-4)
- CYCS: (potential, p 4.36e-5)
- DAD1: (potential, p 3.41e-4)
- DDIT4 (DNA damage inducible transcript 4): (potential, p 1.08e-5)
- DDX41: (potential, p 8.08e-5)
- DDX54: (potential, p 8.49e-4)
- DHCR7: (potential, p 9.90e-4)
- DHRS7: (potential, p 9.00e-5)
- DKK1: (potential, p 3.17e-8)
- DNAJB11: (potential, p 7.88e-4)
- DNAJC15: (potential, p 6.63e-4)
- DNAJC25-GNG10: (potential, p 9.11e-5)
- DPM1: (potential, p 6.80e-4)
- DUSP3: (potential, p 8.82e-4)
- DYNC1I1: (potential, p 4.88e-4)
- EFNB2: (potential, p 9.35e-5)
- EIF2S1: (potential, p 3.90e-4)
- EIF3B: (potential, p 1.14e-5)
- EIF3D (eukaryotic translation initiation factor 3 subunit D): (potential, p 5.84e-4)
- EIF4A1: (potential, p 1.72e-4)
- EMC4: (potential, p 4.96e-4)
- EMC7: (potential, p 1.85e-4)
- EMC8: (potential, p 7.76e-4)
- ERFE: (potential, p 1.43e-4)
- ERG28: (potential, p 2.60e-4)
- ERP44: (potential, p 3.58e-4)
- ESD: (potential, p 3.99e-5)
- EXOSC9: (potential, p 9.41e-4)
- FADD: (potential, p 3.86e-4)
- FADS3: (potential, p 1.05e-4)
- FAH: (potential, p 2.38e-4)
- FAM241B: (potential, p 6.28e-4)
- FAU: (potential, p 7.43e-4)
- FHL2: (potential, p 4.13e-5)
- FKBP9 (FKBP prolyl isomerase 9): (potential, p 3.19e-5)
- FOSL1: (potential, p 6.30e-4)
- FOXL2: (potential, p 6.77e-4)
- FST: (potential, p 2.32e-4)
- FTH1 (ferritin heavy chain 1): (potential, p 7.62e-4)
- FZD3: (potential, p 5.39e-4)
- GABARAPL2: (potential, p 8.40e-4)
- GALNT3: (potential, p 6.95e-4)
- GDI1: (potential, p 1.55e-4)
- GHITM: (potential, p 3.08e-4)
- GLRX3: (potential, p 6.05e-4)
- GNG10: (potential, p 1.32e-5)
- GOT2 (glutamic-oxaloacetic transaminase 2): (potential, p 9.35e-5)
- GSTO1: (potential, p 7.72e-5)
- GTF2A2: (potential, p 1.18e-4)
- GTF2F2: (potential, p 6.38e-5)
- H2AC25: (potential, p 5.49e-4)
- HBEGF: (potential, p 8.78e-5)
- HDDC3: (potential, p 2.99e-4)
- HDIP1: (potential, p 9.44e-4)
- HEXA: (potential, p 8.03e-4)
- HK1: (potential, p 3.19e-6)
- HOXA1: (potential, p 3.52e-5)
- HOXB9: (potential, p 2.39e-5)
- HOXC6: (potential, p 3.77e-4)
- HPRT1: (potential, p 1.36e-6)
- HSBP1: (potential, p 6.09e-4)
- HSD17B7: (potential, p 3.07e-4)
- HSP90AA1: (potential, p 8.12e-4)
- HSP90AB1: (potential, p 2.78e-5)
- HSP90B1: (potential, p 8.28e-4)
- HSPH1: (potential, p 3.06e-4)
- HYOU1: (potential, p 9.35e-4)
- IGF2BP2: (potential, p 1.93e-4)
- INHBA: (potential, p 4.11e-4)
- ITGA3: (potential, p 1.60e-4)
- ITGA5: (potential, p 1.78e-4)
- ITGB1BP1: (potential, p 4.39e-4)
- JPT1: (potential, p 1.40e-4)
- KARS1: (potential, p 1.85e-5)
- KCNG1: (potential, p 7.47e-4)
- KDELR1: (potential, p 6.35e-4)
- KDELR2: (potential, p 8.62e-5)
- KLC2: (potential, p 5.87e-4)
- KRTCAP2: (potential, p 3.61e-4)
- KTN1: (potential, p 6.31e-4)
- LAPTM4B: (potential, p 7.67e-4)
- LCN1: (potential, p 7.60e-4)
- LIMA1 (LIM domain and actin binding 1): (potential, p 3.37e-5)
- LMAN2 (lectin, mannose binding 2): (potential, p 1.95e-4)
- LOC128706666 (uncharacterized LOC128706666): (potential, p 2.22e-5)
- LRRC59: (potential, p 8.10e-5)
- LSM12: (potential, p 8.87e-4)
- MAFF: (potential, p 9.05e-4)
- MARK4: (potential, p 2.44e-4)
- MCTS1: (potential, p 5.43e-5)
- MET: (potential, p 2.97e-4)
- MIF: (potential, p 7.58e-4)
- MIX23: (potential, p 5.05e-4)
- MNAT1: (potential, p 3.76e-4)
- MORF4L2 (mortality factor 4 like 2): (potential, p 1.33e-4)
- MRM2: (potential, p 1.11e-4)
- MRPL1: (potential, p 2.52e-4)
- MRPL21: (potential, p 1.32e-4)
- MRPL33: (potential, p 4.88e-4)
- MRPL39: (potential, p 5.47e-4)
- MRPL58: (potential, p 6.58e-4)
- MRPS22: (potential, p 9.81e-4)
- MRPS23: (potential, p 3.36e-5)
- MRPS28: (potential, p 2.23e-4)
- MRPS5: (potential, p 5.49e-7)
- MRPS7: (potential, p 1.70e-4)
- MSANTD3: (potential, p 4.62e-4)
- MSX2: (potential, p 6.70e-4)
- MT1F: (potential, p 4.86e-4)
- MT2A: (potential, p 5.87e-4)
- MTHFD2: (potential, p 4.20e-5)
- MTHFS: (potential, p 6.09e-4)
- MUL1: (potential, p 7.06e-4)
- MYBPH: (potential, p 4.49e-4)
- MYF6: (potential, p 7.06e-5)
- MYL12B: (potential, p 5.27e-4)
- MYO1B: (potential, p 4.45e-4)
- MYOT (myotilin): (potential, p 1.13e-4)
- NAT10: (potential, p 5.30e-5)
- NBDY: (potential, p 3.80e-4)
- NDFIP1: (potential, p 2.69e-4)
- NDFIP2: (potential, p 9.83e-4)
- NDUFA12: (potential, p 9.08e-4)
- NDUFAF1: (potential, p 7.66e-4)
- NDUFB3: (potential, p 9.30e-4)
- NDUFS4: (potential, p 1.16e-4)
- NDUFV2: (potential, p 3.36e-4)
- NEDD8: (potential, p 1.45e-4)
- NGF: (potential, p 4.57e-4)
- NGRN: (potential, p 2.33e-4)
- NIFK (nucleolar protein interacting with the FHA domain of MKI67): (potential, p 6.33e-5)
- NIP7: (potential, p 3.12e-4)
- NOB1: (potential, p 9.18e-5)
- NOCT: (potential, p 4.33e-4)
- NOMO2: (potential, p 3.48e-4)
- NPDC1: (potential, p 2.31e-4)
- NPM1: (potential, p 6.74e-4)
- NPM3: (potential, p 7.86e-4)
- NSMCE1: (potential, p 7.29e-4)
- NTMT1: (potential, p 1.07e-4)
- NUP37: (potential, p 2.15e-4)
- NUTF2: (potential, p 8.54e-5)
- OAF: (potential, p 6.04e-4)
- OLR1: (potential, p 3.53e-4)
- ORMDL2: (potential, p 4.58e-4)
- OSGEP: (potential, p 4.07e-5)
- OST4: (potential, p 2.28e-5)
- OSTC: (potential, p 4.51e-4)
- P4HA1: (potential, p 4.15e-4)
- PABPC4: (potential, p 7.35e-4)
- PCGF2: (potential, p 1.99e-4)
- PCID2: (potential, p 7.83e-4)
- PCMT1: (potential, p 2.96e-5)
- PCTP: (potential, p 1.41e-5)
- PDGFA: (potential, p 2.08e-4)
- PDIA3: (potential, p 1.94e-4)
- PDIA6: (potential, p 7.46e-4)
- PDZD11: (potential, p 6.84e-4)
- PEX11A: (potential, p 2.69e-4)
- PFDN1: (potential, p 3.45e-4)
- PFKM (phosphofructokinase, muscle): (potential, p 6.74e-4)
- PFKP: (potential, p 1.42e-4)
- PGK1 (phosphoglycerate kinase 1): (potential, p 8.69e-6)
- PIGP: (potential, p 5.88e-4)
- PIN4: (potential, p 2.64e-4)
- PINK1: (potential, p 8.98e-4)
- PIP4P2 (phosphatidylinositol-4,5-bisphosphate 4-phosphatase 2): (potential, p 1.36e-4)
- PITPNB: (potential, p 1.77e-4)
- PKM (pyruvate kinase M1/2): (potential, p 1.06e-4)
- PLAU: (potential, p 2.39e-4)
- PLS3: (potential, p 4.21e-4)
- PNMA1: (potential, p 7.46e-5)
- PNPLA4: (potential, p 1.80e-4)
- POLD2: (potential, p 1.90e-4)
- POLR1D: (potential, p 1.54e-4)
- POLR1G: (potential, p 7.34e-4)
- POLR2C (RNA polymerase II subunit C): (potential, p 1.94e-4)
- POLR2G: (potential, p 5.76e-4)
- POMP: (potential, p 1.97e-5)
- PPFIA1: (potential, p 3.31e-4)
- PRDX6 (peroxiredoxin 6): (potential, p 1.91e-5)
- PRELID2: (potential, p 9.84e-4)
- PSMA1 (proteasome 20S subunit alpha 1): (potential, p 9.34e-5)
- PSMA2: (potential, p 3.46e-4)
- PSMA4 (proteasome 20S subunit alpha 4): (potential, p 7.52e-4)
- PSMB5: (potential, p 2.60e-5)
- PSMC1: (potential, p 1.42e-4)
- PSMD7: (potential, p 5.02e-4)
- PTGR1: (potential, p 2.42e-4)
- PTX3: (potential, p 1.67e-4)
- PXN: (potential, p 2.29e-4)
- PYGL: (potential, p 4.55e-4)
- RAD50: (potential, p 5.13e-5)
- RAN: (potential, p 5.48e-4)
- RARS1: (potential, p 3.70e-5)
- RBM24: (potential, p 3.90e-4)
- RBP4: (potential, p 2.76e-4)
- RDH11: (potential, p 9.75e-5)
- RFLNA: (potential, p 7.68e-4)
- RFXAP: (potential, p 9.50e-4)
- RHPN2 (rhophilin Rho GTPase binding protein 2): (potential, p 2.97e-5)
- RILPL1: (potential, p 5.84e-4)
- RNF220: (potential, p 9.85e-4)
- RPF2: (potential, p 4.13e-4)
- RPL12: (potential, p 2.68e-4)
- RPL23: (potential, p 7.40e-5)
- RPL26L1: (potential, p 5.09e-4)
- RPL36A-HNRNPH2 (RPL36A-HNRNPH2 readthrough): (potential, p 2.51e-4)
- RPL38: (potential, p 2.88e-4)
- RPL39: (potential, p 3.29e-4)
- RPS10-NUDT3: (potential, p 4.26e-4)
- RRAGA: (potential, p 9.61e-4)
- RRN3: (potential, p 8.69e-4)
- RRS1: (potential, p 3.84e-4)
- RSL24D1: (potential, p 1.51e-4)
- RTKN: (potential, p 7.55e-4)
- RTN4: (potential, p 7.30e-5)
- RUVBL2: (potential, p 7.55e-4)
- SAP18: (potential, p 9.75e-4)
- SC5D: (potential, p 1.42e-4)
- SEC11A (SEC11 homolog A, signal peptidase complex subunit): (potential, p 2.14e-5)
- SEC14L2: (potential, p 1.73e-7)
- SEC61G: (potential, p 4.81e-7)
- SEC62: (potential, p 9.90e-4)
- SELENOS: (potential, p 4.06e-4)
- SEM1: (potential, p 4.34e-4)
- SEMA3C: (potential, p 5.43e-4)
- SERPINE1: (potential, p 2.87e-5)
- SFXN1: (potential, p 5.35e-4)
- SFXN3: (potential, p 5.34e-4)
- SGCE: (potential, p 4.74e-4)
- SIL1: (potential, p 5.99e-5)
- SLC25A39: (potential, p 3.38e-5)
- SLC31A2 (solute carrier family 31 member 2): (potential, p 9.72e-4)
- SLC37A4: (potential, p 2.15e-4)
- SLC39A1: (potential, p 9.96e-4)
- SLC60A2: (potential, p 4.54e-4)
- SMPX: (potential, p 2.64e-5)
- SMS: (potential, p 3.74e-4)
- SNAP29 (synaptosome associated protein 29): (potential, p 6.47e-4)
- SNRPG: (potential, p 4.99e-4)
- SPEG: (potential, p 3.03e-4)
- SPINK1: (potential, p 3.69e-4)
- SPOCK1 (SPARC (osteonectin), cwcv and kazal like domains proteoglycan 1): (potential, p 3.55e-5)
- SQLE: (potential, p 2.66e-4)
- SRI: (potential, p 9.65e-4)
- SRXN1: (potential, p 1.78e-4)
- SSR3: (potential, p 4.23e-4)
- STC2: (potential, p 7.11e-5)
- STIP1: (potential, p 5.43e-4)
- STXBP1: (potential, p 2.14e-4)
- SUGT1: (potential, p 1.89e-4)
- SUMO2: (potential, p 6.50e-4)
- SURF4: (potential, p 2.50e-4)
- SYAP1: (potential, p 7.89e-4)
- SYNJ2BP-COX16: (potential, p 6.65e-4)
- SYT1: (potential, p 1.16e-4)
- TBC1D2 (TBC1 domain family member 2): (potential, p 6.09e-4)
- TBCA: (potential, p 5.76e-4)
- TCEAL4: (potential, p 2.89e-4)
- TCEAL8: (potential, p 4.15e-5)
- TCEAL9: (potential, p 1.71e-4)
- TIMM8A: (potential, p 5.22e-4)
- TIMM9: (potential, p 5.83e-4)
- TINAGL1: (potential, p 5.08e-4)
- TLL1: (potential, p 1.02e-4)
- TMBIM6: (potential, p 4.65e-4)
- TMCO1: (potential, p 7.00e-5)
- TMED2: (potential, p 1.20e-4)
- TMED9 (transmembrane p24 trafficking protein 9): (potential, p 7.32e-4)
- TMEM141: (potential, p 3.65e-4)
- TMEM208: (potential, p 1.07e-4)
- TMEM230: (potential, p 4.84e-4)
- TMEM242: (potential, p 2.92e-5)
- TMEM9: (potential, p 5.28e-4)
- TMEM92: (potential, p 8.66e-5)
- TMT1B: (potential, p 4.27e-4)
- TNFRSF12A: (potential, p 2.63e-4)
- TOMM22: (potential, p 3.40e-4)
- TOMM34: (potential, p 2.19e-4)
- TOMM7: (potential, p 5.73e-5)
- TPP1: (potential, p 4.68e-4)
- TRIB3: (potential, p 2.31e-5)
- TRIML2 (tripartite motif family like 2): (potential, p 8.72e-7)
- TRMT112: (potential, p 9.52e-6)
- TSPAN31 (tetraspanin 31): (potential, p 4.96e-4)
- TSPAN6: (potential, p 3.06e-4)
- TXNDC12: (potential, p 2.07e-4)
- TXNDC9: (potential, p 1.42e-4)
- TYW2: (potential, p 2.54e-5)
- UBE2D2: (potential, p 8.97e-4)
- UBE2F: (potential, p 4.87e-4)
- UBE2L3: (potential, p 8.31e-4)
- UFM1: (potential, p 5.90e-4)
- UIMC1: (potential, p 1.03e-4)
- USP14: (potential, p 1.61e-4)
- VBP1: (potential, p 9.45e-4)
- VDAC1: (potential, p 4.10e-7)
- VPS25: (potential, p 2.20e-4)
- VPS26A: (potential, p 8.45e-4)
- VPS33B: (potential, p 1.14e-4)
- WDR74: (potential, p 3.91e-4)
- WNT7A: (potential, p 9.36e-4)
- YBX3 (Y-box binding protein 3): (potential, p 8.68e-4)
- YKT6: (potential, p 2.92e-4)
- YWHAG: (potential, p 8.83e-4)
- ZCRB1: (potential, p 7.85e-4)
- ZDHHC9 (zDHHC palmitoyltransferase 9): (potential, p 3.59e-4)
- ZMAT2: (potential, p 6.22e-4)
- ZNF134 (zinc finger protein 134): (potential, p 8.19e-4)
- ZNG1C: (potential, p 8.17e-4)
- ZNG1E: (potential, p 4.49e-4)

Gene class: Unfavorable prognostic genes in Head and Neck Squamous Cell Carcinoma (TCGA)
